Organism: Homo sapiens
Source: Enrichr library huMAP
Set type: proteins that physically interact with the named protein or belong to its complex
Resource: http://proteincomplexes.org/

Genes (28):
AQR, BCAS2, CD2BP2, CDC5L, CDK12, DDX23, EFTUD2, NUDT21, PLRG1, PQBP1, PRPF19, PRPF3, PRPF31, PRPF6, PRPF8, RANBP2, SART1, SMNDC1, SNRNP200, SNRPB, SNRPB2, SNRPD1, SNU13, SNW1, TXNL4A,
USP39, WBP11, XAB2

Gene set: SNRNP40
